Organism: Homo sapiens
Source: ChEA3 tissue library, hematopoietic
Content: genes co-expressed with the factor in samples of this tissue

Co-expressed genes (300):
BLVRB, RAD23A, BSG, DMTN, BCL2L1, KLF1, ALAS2, TMBIM1, EPB42, AP2M1, SLC25A39, ELOVL1, GYPC, YPEL4, TALDO1, GATA1, GET3, FAM117A, HPS1, HBD, SLC2A1, SLC38A5, SMIM5, OSBP2, EPOR,
RAB3IL1, PSMF1, HEMGN, PHOSPHO1, PYCR2, RHAG, HMBS, SLC6A9, SLC4A1, PLEK2, SLC25A6, KLHDC8B, TNS1, UROD, ANK1, GFI1B, RNF167, RAP1GAP, TSPO2, GYPA, TRIM10, PAQR9, GMPR, CPOX, SLC25A37,
ALAD, CNPPD1, KLHDC8A, AHSP, CAT, GFUS, GYPB, TMCC2, UBAC1, FECH, EPB41, NATD1, PRDX2, SPTB, TBC1D22B, MYL4, EEF1D, WBP2, DPM2, MINPP1, RNF5, SELENBP1, HBA1, HK1, NAPA,
HBA2, TRAK2, HBB, KEL, AAMP, FKBP8, EIF2AK1, FAU, PES1, LAMTOR1, SERF2, PRDX5, CTC-756D1.1, HBM, UCP2, PIM1, TANGO2, MGAT3, ACHE, RAB6B, SLC29A1, ABCB6, GLRX5, AQP1, SLC40A1,
SLC6A8, FBXO7, SF3B4, JAZF1, UBL4A, SLFN14, DOLPP1, PRMT1, PPP2R5B, AP2S1, HBQ1, SLC22A23, TMEM86B, CD82, UBXN6, STK11, ST6GALNAC4, PRSS57, TMEM63B, SMIM1, DYNLL1, RHCE, RPL36, CHCHD2, FHDC1,
RANBP10, PDZK1IP1, ECH1, XPO7, STRADB, RNF123, CDC34, RILP, DRAP1, IFIT1B, NHLRC4, R3HDM4, ERFE, SNCA, RPS15, RPLP1, MOB2, TIMM13, MDH2, FOXO4, UBB, CA2, MPP1, POLR2E, TFR2,
CR1L, ADRM1, NUCB1, PMVK, STOM, TESC, COPE, UBA52, GUK1, URM1, ELOB, FAXDC2, RPL32, NELFE, PRPF31, ZER1, SLC1A5, DHRS13, HES6, PIGQ, RPL18, MCRS1, GDF15, CAVIN2, RPS19,
LGALS9, GLUL, SPTA1, SNRPA, ERMAP, RPS26, FARSA, ACO2, TLCD4, DCAF12, USP20, TUBB2A, TRBV20OR9-2, PQBP1, BPGM, RPL18A, APRT, HBG1, BANF1, RAC2, MFNG, RPL29, RPLP2, ABCB10, NUDT4B,
NUDT4P2, DOK1, MIMS2, FGFR1OP2, ESPN, HBBP1, CHST2, MIF, BABAM1, ACADS, RPL35, CAPN1, RPS5, LMAN2, OAZ1, ISOC2, AC012314.1, AC012314.2, AC012314.3, AC012314.4, AC012314.5, AC012314.6, SLC10A3, APEH, NDUFB11,
NDUFAF3, TK1, CHID1, GTF2H4, ATP5MC2, TSPAN17, KIF26A, GPX4, TRAPPC1, NUDT4, LYPLA2, BTF3, TRIM58, TUBB4B, SSNA1, PSMC3, CDC20, EDF1, TENT5C, C19orf53, SOD1, SERPINH1P1, KCNH2, DCAF11, RPL14,
TMOD1, UBXN1, OMP, RPS28, MRM1, SLC6A19, LPIN2, UBAP1, GPS1, RPS12, RNF26, RPS29, A4GALT, USP5, TWF2, MRGPRE, PKLR, UQCRC1, MRPL38, AQP3, COMT, RPL31, CPEB4, BNIP3L, STEAP3,
FTL, ARAF, ARL4A, KIF22, TSSC4, PPP1CA, NEURL1B, RP11-191A15.1, TMEM14C, CPSF1P1, NCEH1, TMEM140, FIS1, HBG2, RIPOR3, BSDC1, RPL36A, UBE2V1, HDGF, SRXN1, SLC3A2, BBC3, MOB3C, SCAMP2, KLHDC3

Transcription factor: NFE2 (nuclear factor, erythroid 2)
